Yy1 (YY1 transcription factor) (part 4 of 4)
Mus musculus, TFLink, small- and large-scale evidence

Targets, continued:
Lsm10, Mrpl10, Mgst3, Hbegf, Atr, Tspan7, Fam76a, F2r, Pcdh8, Tsnax, Nucb1, Cradd, Adgrl1, Pfkl, Jazf1, Grm8, Sema6a, Bicdl2, Zfp715, Zfas1, Hadh, Arpc5l, Erbb4, Mxd3, Pepd,
Zfp280c, Whamm, Slc39a14, Zfp560, Gm5464, Ccnc, Kdm3b, Esrra, Efcab14, Rasa4, Clcf1, Sun2, B4gat1, Casp7, Scarb2, Tmem232, Mark2, Tmem185a, Rflna, Metrnl, Jrk, Oip5, Cap2, Coq5, Mob4,
Elapor1, Fgfbp1, Sash1, Sumf2, Gdpd3, Arfgap2, Cdc20, Mastl, Kctd10, Ablim2, Rbbp6, Lztr1, Erc1, Cyc1, Ap3s1, Ckb, Cdk8, Hmgxb4, Thsd4, Pstk, Copb2, Ppp1cb, Agtrap, Mtrf1l, Cyp4v3,
Lamp5, Epn1, Nudt8, Rbm34, Dnase2a, Zfp268, Prrg4, Cacnb2, Smchd1, Pm20d1, Gspt1, Zbtb7b, Lrriq1, Nab2, Copz1, Secisbp2, Lmx1a, Jakmip3, Arfgap3, Retreg1, 2310061I04Rik, Zfp827, Wars1, Sfxn5, Prkcg,
Acad11, Npr1, Mvd, Il12rb2, Prdx2, Trem3, Tmem178b, Dnajc13, Syde2, Trim24, Alyref, Arpc1a, Dclre1c, Rgma, Sytl2, Vps4b, Ist1, Minar1, Mipol1, Oxsm, Egr1, Atp5mc1, Tram1, Rbfox3, BC029722,
Ncbp2as2, Gnpda1, Rmdn2, Map3k21, Bend3, Arhgef1, Tbkbp1, Pcgf6, Sntb1, Rpl28, Gpr37, Hmgb3, Atp9b, She, Chpt1, Col4a2, Pclo, Ly6h, Syvn1, Agbl5, 3110001I22Rik, B3galt4, Mamstr, Ruvbl2, Sec62,
Tmx2, Ubqln2, Zfp942, Micu1, E4f1, Pdcd10, Pcdha11, Snd1, Zfp58, Htr1b, Crtac1, Wdr31, Pradc1, Klhl26, Fads6, Uqcc3, Derl1, Wfdc2, Rpgrip1l, Tut1, Dnajb9, Lbhd1, 4930519G04Rik, Zkscan5, Cep76,
Galr1, Ccdc124, Tmem127, Cmtm6, Brix1, Cyct, Coro2b, Miga1, Arl6ip5, Accs, Ech1, Ulk2, Colgalt1, Dmrtc2, Pcdhga9, Rps6ka4, Sigirr, Pik3c3, Mrps35, Prepl, Exoc3, Usp43, Tmem18, Sgsm2, Prc1,
Sema3c, Sgpl1, C2, Gsto1, Eif3m, Slc1a2, H2ac22, Fam8a1, Slc37a2, Lrrc57, Gpr155, Taldo1, Sstr4, Ssbp2, Clns1a, Rnpepl1, Rpl38, Dcaf5, Cpm, Wdr5, Tmem150a, Sdhaf2, Cldn23, Mcf2l, Bcl9,
Snhg11, Lemd2, Zbtb38, Tpr, Srprb, Septin9, Adi1, Vim, Yes1, Cdin1, Cep41, Slc12a4, Ccnh, Lig4, Batf3, Rnf10, Otud5, Cyp2u1, Ogfr, Wdr44, Col19a1, Cntrob, Gna15, Psmd2, Homer3,
Gngt2, Adhfe1, Mocs3, Gm3604, Armcx2, Bcl2, Gins4, Brpf3, Slx9, Dhx15, Insl6, Fgfr2, Ern1, Slc25a10, Mtg2, Clcn4, Cul4b, Tent5a, Carmil3, Hnrnpc, Smc3, Hibch, Sobp, Bbs5, Ubox5,
Chmp1a, Tomm6, Naa50, Crim1, Xrcc3, Cdk5rap2, Ndufaf6, Rest, Srl, Exoc8, Glod4, Iqcg, Rabepk, Oxct2b, Myo1b, Mybbp1a, Msh2, Plec, Mtrf1, Fbxw11, Dexi, Caps2, Txndc12, Fmnl1, Desi1,
Sulf1, Plekha3, Taf1a, Rnf123, Glb1, Ergic1, Gm21411, Uso1, Mrpl45, Artn, Cartpt, Zfp24, Fbxo16, Alg5, Mtfr1, Usp42, Atxn3, Bcl2l13, Pbld1, Ranbp9, Pak1ip1, Wipi2, Nradd, Synpo2, Ier3ip1,
Fbp1, Nkain1, Fcf1, Tmem170b, Bag4, Pdxdc1, Slc25a51, Uri1, Timm50, Coa4, Atad2b, Icam1, Mrpl21, Cycs, Ubl7, Btbd2, Pou2af1, Kcnq1, Poli, Snx4, Orc4, Rnf40, Wdr41, Tex24, Kcnh7,
Golt1a, Zfp13, Hk2, Rce1, Tnks, Cbln3, Isg20l2, Slc49a3, Clu, Smap2, Odr4, Brd10, Snx14, Bud13, Serpinb6c, 2510039O18Rik, Plek, Arrb2, Parn, Bdh1, Usp22, Fbxw2, Rnf216, Tesk2, Astn1,
Ptprb, Celf1, Tspan4, Zbtb14, Tbc1d31, Pom121l2, Psmd3, Mtarc2, Thtpa, Gda, Mtmr7, Zfyve26, Ccar2, Hsph1, Traf4, Ptchd3, Abhd13, Farsb, Zfp988, Rpl39, Drap1, Cdk16, Glce, Calu, Gal3st3,
Setmar, Ripor1, Ibtk, Pofut1, Mc5r, Srgap2, Rida, Aprt, Brinp1, Nkrf, Elp4, Abt1, Psmd5, Gmcl1, Stx18, Slfn8, Camk2n2, Mysm1, Acad8, Arfgef2, Manbal, Vegfb, Gimap9, Cisd2, Inca1,
Odad1, Rbm27, Gpatch2, Nabp1, Gm5134, Zfp697, Commd10, Poln, Ubl3, Tmx3, Dnaaf10, Ntf5, Dcun1d1, Kbtbd3, Pycr2, Gemin5, Mrps23, Ttc41, Elf3, Rpap3, Ltb4r1, Cpq, Dpp4, Pcnx4, Grk5,
Gm20695, Scgb1c1, Ccdc88b, Pdcd4, Psenen, Tlcd5, Snrk, Wdr70, Terf2, Ttc9, Lamtor1, Rgs20, Mafk, Rpl23a, Ifnar1, Ctdp1, Lyrm4, Ccin, Bbs9, Ace, Relb, Cebpa, Rpl5, Selenoh, Mkrn1,
Dera, Wrnip1, Orc5, Fat1, Eif2a, Spata31e2, Gstm1, Akt3, Zfp977, Tspan6, Tom1l1, Cr2, Lmbrd1, Knop1, Enox1, Zfp202, Myh10, Hdgfl2, Serpine2, Cnep1r1, Hps3, Sack1b, Gramd2a, Ecd, Creb3l2,
Dgat2, Slc39a7, Mylip, L3mbtl3, Pomgnt1, Timp3, Kcnma1, Zmat1, Cdk14, Espn, Ncf2, Dennd4a, Dhx35, 1700056E22Rik, 9130230L23Rik, Tox4, Tmem218, Ro60, Gfer, Vstm2a, Aimp2, Ddx18, Gnas, Tbx2, Snrnp27,
Khdc4, Catip, Scml4, Gstp3, Ltk, Sde2, Ctnna1, 9530068E07Rik, Tfap2c, Saraf, Otx1, Mrpl54, Hoxa1, Gipc1, Lzts3, Tex15, Pigt, Gm8206, Nrros, Foxn2, Got2, Chd3, Clk4, Padi2, Rbl2,
Aldoart2, Or3a10, H2ac1, Rfx2, Eef1e1, Dpysl5, Igfbp2, Ncbp3, Rint1, Unkl, Polr2k, Elavl2, Rhoj, Mtm1, Ints11, Ift81, Stard4, Mtres1, Mrpl1, Nup210l, Zfp976, Rnf168, Iscu, Slc30a2, Dimt1,
Safb, Sar1b, Nfxl1, Psmc4, Endov, Ppp1r3b, Fam110a, Eln, Asb6, Dhcr7, Satb2, Efnb3, Epb41, Dazap1, Ptpdc1, Asxl1, Oscp1, Cetn3, Crebrf, Ak9, Qtrt1, Cand2, Tnk2, Pigm, Tmem123,
Thsd7a, Ints6, Tmem154, Abcf3, Eps15l1, Mon2, Ptrh1, Decr2, Nrde2, Polr2l, Dusp1, Cd68, Nkx1-2, Igsf11, Bcas2, Lrcol1, Cpne9, Prkar2a, Spag9, Fmnl2, Slitrk5, Cnot9, Ube2s, Chuk, Frmd5,
Zfp148, Fabp5, Fstl1, Spats2l, Cnpy2, Snrpb2, Dusp14, Cenph, Oxa1l, Tlx3, Plekhb1, Tmem245, Fzd10, Slc37a3, Srpra, Cenpt, Nox4, Gtf2h4, Serp1, Epcam, Id4, Rpl8, Akap10, Wipi1, Tasp1,
Vma22, Wnt8a, Il22ra1, St8sia1, Sys1, Zfp867, Snx12, Rita1, Cstdc1, Dynll1, Zfp160, Hsd3b7, Arfrp1, Nme1, Mymx, Ikzf5, Pola1, Armc5, Lrrc3c, H2-T10, Arpp19, Ttc9c, Nat8f1, Tnfrsf23, Ankrd40,
Adrb1, Taf1b, Gm9925, Rnf144a, Prorsd1, Lias, Zfp27, Usp3, Kif3a, Pask, Ncaph, Slc43a1, Ly6g6d, Rasa3, Sugp2, Adap2, C2cd5, Dock11, Net1, Emc2, Snx13, Trim27, Chd7, Rps27, Hsbp1,
Zmynd12, Nt5e, Ppm1l, Pgd, Arhgap22, Mab21l3, Trmu, Ddi2, Epb41l5, Mbnl1, Drc8, Fzd3, Fbxo3, Hhip, Sigmar1, Pcdhb8, Zfp763, Coa6, Rcc1, Tor1a, Ttc4, Aldh7a1, Hnrnpa3, Fth1, Zfp217,
Crtc1, Rps6ka3, Fnbp1, Phyhip, Tmem64, Mydgf, Fasn, Fbxo6, Gprc5a, Lman2l, Cep44, Bdnf, Asic2, Cfap47, Ermardl2, Gm13889, Smyd2, Fastkd1, Mis18bp1, Pde8a, Mtnd4, Hoxa9, Esp6, Mat2a, Xpr1,
Evi5, Adamtsl4, Snrpn, Arhgap26, Acss2, Pafah1b3, Cacna1c, Spink2, Dctn2, Ndc1, Rcn3, Rnf149, Afmid, Aim2, Tnfrsf21, Zfp677, Uba2, Zp2, Tsc22d1, Atp4a, Ccdc97, Kctd6, Necab3, Fbxo42, 4930544L04Rik,
Myzap, Scml2, Mapk1, Dennd2d, Tmem186, Grsf1, Susd1, Snrnp70, Arrb1, Fau, Polr1b, Cox7b, Grhpr, Cyren, Mmadhc, Alkbh1, Ccdc92, H60b, Pxdn, Lactb, Ctsc, Dnajb2, Kiss1r, Snrnp200, Marf1,
Topaz1, Eapp, P2rx3, Uba5, Ptprn2, Wdr89, Rangrf, Zfyve28, Zfp998, Trib2, Zhx3, Stk36, Sik3, Kdm5d, Morc4, Zfp61, Nxf3, Sdhd, Coxfa4, Iba57, Atp13a3, Ctps1, Wipf2, Krr1, Ilk,
Arglu1, Cdc42bpg, Pdcd5, Pus7, Pcyox1, Arhgap42, Ip6k1, Pcx, Hspa13, Ciao2b, Rhot1, Nutf2, Pld2, Serbp1, Tfpi2, Gabrb1, Ankrd42, Slc31a1, Mgat4b, Rnf169, Zdhhc5, Tmem51, Mapk9, Kif2c, Slc6a7,
Or52n4, Elf1, Zbtb35, Zdhhc24, Ubfd1, Rps6kb2, Pop1, Ints13, Slc41a1, Arnt2, Pwwp3a, Myo10, Purb, Ivns1abp, Tec, Pip5kl1, Sipa1l1, Map2k1, Cnnm4, Rcbtb2, Matn1, 9030612E09Rik, Zfp157, Bicdl1, Afp,
Psmb10, Pla2g4f, Naa11, Tfrc, Dnajb4, Zfp534, Cdrt4, Hmx2, Epha7, Casp2, Isca2, Exoc4, Ing2, Ttc13, Mt2, Anxa11, Nthl1, Smpdl3b, Pjvk, Ppp2r5d, Gas2l1, Cep164, Actr2, Fam234b, Dync1i2,
Aurkb, Prelid1, Hjurp, Pou6f1, Atp5pb, Smarcc2, Lin7b, Cacna1a, Slc39a4, Ctbp1, Leo1, Gm11149, Abraxas1, Atp7b, Rab35, E230025N22Rik, Vps26b, Fbxo44, 1700020N01Rik, Tubgcp2, Iqch, Sae1, Usp34, Tinf2, Gse1,
Plppr2, Pcdhgb4, Yap1, Neil2, Polr3c, Aatk, Crip2, Dnaaf19, Dtx2, Tmem11, Supt16, Akap1, Tox2, Rtel1, Gstz1, Tbck, Aasdh, Klhl29, Gm10645, Twf2, Ell, Pcdhgb6, Wnt5a, Cutal, Cdk5rap1,
Zswim5, Gkap1, Begain, Spef1, Lamb1, Ppp4r2, Sun1, Ranbp3, Dnajc30, Pfn3, Reep6, Ext2, Kmt2d, Pfdn2, Efna3, Ints9, Rpl37a, Gemin4, Trank1, Cpne5, Slco5a1, Dand5, Jag2, Zfx, Myd88,
Cacng7, Cd209d, Psma2, Catsperd, Pank4, Ppih, Plekha1, Polh, Pnp, Cbfa2t3, Slc49a4, Ccnl2, Slf1, Itfg2, Fastkd5, Rexo2, Mindy3, Hps1, Flcn, Rfx7, Uggt1, Rpl35a, Dsg1a, Foxj2, Lsg1,
Psme2, Vezf1, Ccdc162, Misp3, Ccn2, Usp31, Heg1, Zfp39, Cwc22, Ccp110, Prkce, Immp1l, Cdnf, Ubxn4, Tnpo1, Smc5, Odf2l, Terb1, Rpia, Nlgn1, Ptpn14, Actr3, Ccdc43, Lclat1, Uvrag,
Nudt2, Recql4, Bmal2, Msto1, Pacsin2, Wdr75, Bod1l, Chsy1, Eepd1, Zfp956, Suv39h1, Polr2d, Pou2f2, A930003A15Rik, Tasor2, Bmp6, Flvcr2, Rpp38, Rpl19, Sdc1, Eif3j1, Maea, Cox15, Ccr9, Rnasek,
Ascc1, Rpap2, Erich1, Pcnx3, Pex14, Cdk7, Klf3, Mtfmt, Ermard, B4galt2, Taf7l, Cenpc1, Dennd6b, Rfpl4b, Capn10, Comt, Slc34a2, Echdc3, Sema5b, Stac2, Nbdy, Cinp, Appbp2, Nudcd3, Golim4,
Pfkfb3, Myb, Rassf9, Cdr2l, Pls1, Sfr1, Ppp2r3a, Efr3a, Mrps14, Nt5c3b, Sbk1, Polr2c, Tafa5, Gmppa, Gm10720, Clpp, Zfp68, Celsr3, Comtd1, Cacna1i, Sec23ip, Clec4g, Mfsd6l, Ap2b1, Rad50,
Prr11, Tmem184a, Sinhcaf, Btf3l4, Arhgef12, Pum1, Kif16b, Mtnd3, Tra2a, Bhlhe41, Mcee, Siglecg, Arhgap8, Myot, Crct1, Ranbp2, Atl1, Dync2h1, Sox9, Lamtor4, Mrpl40, Nudt21, Fas, Mid1ip1, Cwf19l2,
Pom121, Susd5, Mrpl32, Ifngr2, Nom1, Cfap206, Cadm2, Myo7a, Ang2, Clptm1, Radil, Hyal3, Dlgap1, Dnmt3a, Vps29, Zfp418, Mprip, Cbx4, Matn2, Cdkn2c, Trpm6, Mthfd1l, Fam174a, Fcgrt, Yaf2,
Nip7, Ankrd13c, Vars1, Gapdh, Zfp335, Apoe, Cnot10, Cmtm1, Srgap3, Wbp4, Ei24, Shld2, Cdt1, Proser1, Mrps24, Sp3, Wbp2nl, Zswim1, Pdf, Ntrk3, Tcf12, Csgalnact2, B2m, Zfp704, Prkag2,
Crkl, Rhot2, Traf5, Cd47, Zkscan8, Cmtm3, Cbln1, Polr1f, Agk, Trim45, Ddx49, Alkbh8, Rasa1, Wdr7, Thyn1, Fhl4, Tdrd1, Mtmr2, Gulp1, Rps19bp1, Rtkn2, Plcxd1, Deup1, Nup54, Mplkipl1,
Lratd1, Tbc1d14, Mef2d, Nnat, Poglut1, Prpf19, Plagl2, Noct, Cnpy1, Pcnx2, Sucla2, Ghr, Mcfd2, Naa10, Zeb1, Dach2, Ssr3, Lipe, Plekhm1, Slc2a5, Cacng2, Zfp687, Pigs, Tbc1d15, Tradd,
Bcorl1, Rpl9, Csnk2a2, Iars2, Malsu1, Smyd3, Nkx1-1, Ggact, Rassf1, Cfap221, Cish, Btbd9, Mgat5, Abcc9, Wdr59, Uba3, Pabir2, Tpst1, Cyb5rl, Alg3, Hoxa4, Cpsf4l, Zfp551, Fam117b, Ntm,
Cnih4, Ino80, Onecut2, Zfp943, Hdhd3, Tmem217, Sh3bp5l, Arfgef1, Bop1, Ube2f, Asns, Asb13, Anln, Rad18, Zfp944, Atp6v1c1, Gna11, Pdhx, Npcd, Gli1, Pde7a, Pcgf3, Etfdh, Egfl7, Mccc1,
Pced1a, Chd1l, Smarca5, Tbc1d12, Chrna7, Unc13a, Mttp, Notum, Fbxo10, Rapgef2, Ptpn21, Cyb5a, Tmem115, Alkbh3, Stpg2, Clvs2, Pmvk, Slc25a23, Cops6, Krt13, Dtl, Cc2d1b, Eif3j2, Camsap3, Ube2w,
Gm28778, Neu4, Gxylt1, Gm8108, Dlgap2, Mier3, Bloc1s3, Trpm1, Ftsj1, Pelo, Vegfc, Lpp, Ddx47, Ckap5, Gpr160, H2-D1, Tmt1a, Pdzrn3, Grik2, Cbfb, Idh1, Tnfrsf22, Zfp229, Dennd1a, Lgals3bp,
Nt5el, Catsperg2, Tmem143, Phlpp2, Kcnc1, Mrgbp, Nalf2, Kcnj11, Ulbp1, Foxo3, Klhl9, Ttc7, Coq7, Ralbp1, Luc7l2, Pelp1, Dad1, Pcdhb21, Ect2, Tsnaxip1, Hpf1, Chchd6, Ccdc85b, Srsf10, Mtnd6,
Tapt1, Gm10941, Crtc2, Gin1, Srf, Catspere2, Slc6a19, Aimp1, Stx4a, Ppic, Dram1, Akirin2, Abcb8, Dbp, Atxn1l, Vac14, Rpgr, Ylpm1, Ncf4, Pigh, Hnrnpdl, Zfp277, Nek11, Azin1, C2cd4c,
Zbtb49, Faah, Srebf1, Ddx39a, Mmp11, Arf3, Aqp3, Dzank1, Pbrm1, Ighmbp2, Eif5b, Pik3ca, Drc2, Nr1h4, Sat1, Rpl18a, Birc3, Dcaf1, Stx16, Nfe2l2, Rabep1, Tob2, Stx3, Hoxc10, Hnf1a,
C2cd3, Ppp2cb, Dazl, Tpst2, Ppp3r1, Phlda2, Sncaip, Rtp4, Pip4k2b, Podnl1, Crebzf, Crebl2, Apol7a, Pole4, Nfe2l1, Zswim4, Ppp2r3d, Slc25a29, Txndc5, Aip, Capn5, Pdp1, Zbtb16, Ccdc174, Rwdd3,
Sarm1, Cimap1b, Card19, Rnf44, Prpf3, Tmem98, Fam169a, Spaca1, Zc4h2, Lama4, BC024978, P2ry2, Creb3, Rpl34, Zfp60, Mtus2, Mpz, Bcl6, Atf1, Stard8, Arhgap21, Cers4, Nfib, Rhod, Thumpd2,
Slc16a6, Itih1, Faf1, Npvf, Pdgfb, Hs3st3b1, Vasn, Smad7, Dido1, Wdr73, Sowahb, Higd2a, Hacl1, Llgl1, Mcc, Vamp8, Fto, Cfap410, Dok5, Aamp, Drosha, Hs3st3a1, Emx1, Pdzd11, Pnma2,
Creld1, Wac, Tprg1l, Hyou1, Tenm4, Ccdc38, Abce1, Gm10722, Zfp105, Ift22, Sec24c, Pick1, Dusp4, Abcg1, Rab8a, Mob3b, Wtip, Ranbp1, Pex16, Zfp961, H2bc1, Anapc11, Tulp4, Dlec1, Lypd3,
Ldlrap1, Sypl1, Glipr1l1, Kmt2e, Map3k2, Pms2, Gpc2, Kbtbd12, Timm13, Prkrip1, Mrps11, Ppp2r2c, S100pbp, Arpc2, Gstp2, Sema3f, Zfp553, Naf1, Mllt1, Syt11, Cstf3, Mrps21, Wbp1, Ddx10, Lpgat1,
Adap1, Wnt9a, Uros, Dhx40, Sema4d, Hsf3, Kpna3, Pttg1ip, B4galnt3, Arl4c, Nat9, Col2a1, Clk1, Hist1h2ap, Slc35e4, Rela, Clgn, Scamp5, Pald1, Coq10b, Mtco2, Zfp266, Golgb1, Lrrc75b, Disp2,
Srp72, Klhl18, Rgl2, Olfml3, Tnrc6b, Thsd1, Wdr83os, Tvp23b, Usp4, Tns3, Ppp1r12c, Gar1, Il17b, Ucp2, Bcat1, Elof1, Rabl2, Fn3krp, Elmod3, Cwf19l1, Enc1, Sdhaf3, Akr1c19, Pigw, Col9a3,
Nherf2, Fgf18, Ddx59, Hace1, Dipk2a, Sephs2, Mapk10, Zrsr2, Ubr5, Lysmd2, Ctsz, Acer3, Thpo, Zfp423, Tbk1, Strada, Cct5, Map4k1, Hspa5, Esyt2, Vat1, Syt12, Derl2, Foxp4, Klf8,
Sars1, Gm14393, Rarb, Mast3, Acsl4, Rrp1b, Timm9, Efemp2, Zfp804a, Trappc10, Kif3c, Mpo, Serinc2, Nckipsd, Hirip3, Son, Slc10a7, Gnb1l, Rps14, Pak4, Ccdc186, Gabpb1, Pcid2, Sod2, Kdm1b,
Zcchc8, Trib3, Ralgds, Hsd17b10, Dis3, Sec22c, Ngb, Spryd4, Uxt, Ptprg, Myl4, Hoxa11, Spata32, Eif3a, Fhip2a, Kcnj10, Ppid, Cks2, Lad1, Pmis2, Trmt61a, Slc22a23, Gabra4, Hmgxb3, Taf3,
Ppp1r14b, Gm9958, Rbm33, Hlf, Trmt5, Efr3b, Timcc, Napa, Rap2a, Zfp568, Sap30, Olfml2b, Ston2, Dnajc24, Krt10, Dnm3, Sox13, Mpi, Dync1i1, Rps26, Suz12, Ulk4, Mcm10, Gpc6, Iqgap1,
Shkbp1, Sertad2, Bnip3l, Klf9, Wdr93, Nrbf2, Morc1, Madcam1, Dph7, Ddx21, Psmg4, Ccdc150, Mvp, Sertm1, Exoc3l, Mavs, Agpat1, Rps28, Ccng2, Rab15, Cyfip2, Saxo2, Trappc2l, Ahcyl2, Rrp1,
Ints7, Atxn7l3, Nsun5, Shfl, Nop16, Rhbdd2, Srrm1, Tenm3, Sf3b6, Emc8, Lmf2, Pex12, Mcoln2, Lyrm2, Pigv, Hfm1, Dph3, H1f2, Cep85, Zfp710, Fbln2, Med12, Kcnmb4, Chd2, Ormdl3,
Msmo1, Gm14325, Chmp2a, Rora, Flrt2, Palmd, Rprml, Tspyl2, Cpt2, Fam98a, Zfp771, R3hdm4, Efcc1, Wdr45b, Zc3hav1, Ppat, Nras, Hint2, Soat1, Nup35, Gm9936, Timmdc1, Krtap5-5, Raph1, C1ql1,
Rif1, Mpg, Hacd3, Farp2, Mfn2, Stoml2, Ptf1a, Gtf3c1, Dab2, Zdhhc4, Mia2, Socs1, Nectin4, Med1, Eef1a1, Elac2, Gpat3, Spry1, Dlst, Mapk8, Rps25, Sox12, Kcnd3, Selenow, Ckap4,
Saxo6, Tgfbrap1, Rab3gap1, Slc35e2, Rab4a, Erbb2, Ccdc182, Cnot6, Cpa2, Dmgdh, Rab37, Ttll3, Papolg, Tmem70, Kcnk16, Ldha, Hsp90aa1, Ube2d3, Tdp2, Ranbp10, Gtf3c4, Parp2, Gpr135, Arl8b, Flad1,
Edem3, Mapk7, Ppm1g, Klk11, Wdr55, Capza2, Nbea, Cntrl, Tmem47, Ncald, Hectd2, Rgmb, Eid2, Slc22a16, Syt7, Adrm1, Fam227a, Syt10, Maml2, Galt, Kazald1, Ehd2, Dbil5, Chst12, Nup50,
Gpalpp1, Slc46a1, Hnrnph2, Zfp385b, Laptm5, Eif3f, Dgkg, Prpf40b, Tspan13, Creb5, Lima1, 4930550C14Rik, Sbf1, Clec2i, Cxxc5, Degs1, 1700018B08Rik, Spata24, Tulp1, Bace1, Supt7l, Mphosph10, Hemk1, Klhl11, Cc2d1a,
Ids, Myh11, Riok3, Cln8, Adipor1, Rbm38, Dmpk, Neurod1, Ifi35, Rps27l, Lmbrd2, Cage1, Cep126, Ppm1b, G430095P16Rik, Gnl3, Slc2a8, Hoxb5, Pnpt1, Gpx1, Caml, Vamp1, Arhgef7, Plk2, Zfp346,
Sepsecs, Rpl27, Tex11, Hdhd2, Srpk2, Tk1, Lrp11, Irak1bp1, Oplah, Pax6, Arsg, Gm10778, Lrrc8a, Tox, Oaz2, C1rl, Eea1, Tmem201, Ninl, Crnkl1, Tubgcp5, Hyal2, Chchd3, Ankle1, Cmc2,
Gdap2, Fbxo38, Ankrd52, Qrich1, Parp9, Fen1, Maf1, Nsa2, Matcap1, Dpcd, Timm23, Kcmf1, Tagln, Cep95, Hdac6, Cat, Stt3b, Fcho2, Cox6a1, Thoc2, Gxylt2, Dscam, Slc25a46, Adamtsl1, Rasgrp3,
Kctd18, Ring1, Hs3st5, Zwilch, Lonrf1, Kctd7, Pramel1, Cldn1, Rpl13a, Mfap3l, Pard3, Stip1, Rnf125, Ccna1, Ogfrl1, Nrip3, Mmp23, Usp9y, Hs3st6, Unc45a, Clcn7, Kdm5a, Nae1, Col12a1, Abhd2,
Mtcp1, Rbm20, Trex1, Ipo9, Pex6, Abcc1, Scand1, Chid1, Phf20l1, Dnah8, Zfp958, Amz1, Drg1, Haus8, Frmd6, Ncoa1, Gk5, Zfp9, Bfar, Haus5, Syn2, Gm20403, Rad54l, Dtx3, Lcat,
Cd82, Cdk2ap1, Eny2, Kat2a, Mier1, Spns2, Nomo1, Hey2, Mfng, Samd4, Trpm7, Zfp512, Nfx1, Tmem131l, Dgcr6, Gsr, Ppp4r3b, Map7d1, Acbd4, Serinc1, Fbxo45, Snu13, Syce2, Bach2, Bbip1,
Per1, Map2k5, Foxo4, Pdcl3, Glis1, Tlr3, Upb1, Gcdh, Slc35f6, Tmem253, Hars1, Mturn, Tmem167, Ccdc181, Rbm48, Zfp825, Esco2, Pex26, Dpm1, Cep250, Mageb3, Cept1, Wdr62, Arfgef3, Trabd2b,
Cdkn2a, Rab43, Calhm6, Arhgef26, Ap1ar, Nipsnap3b, Egln1, Mvb12a, Nkain4, Tmem79, Zfp473, Glipr1l2, Fbxo40, Bbs4, Setd7, Boc, Ttc39d, Rhbdl2, Klhl12, Ogfod1, Paip1, Gpr45, Rpn1, Clcn2, Anapc7,
Eif3i, Ttc29, Tedc1, Dpagt1, Rpusd4, Coa3, Prrt2, Marchf5, Fam161a, Slc7a9, Zfp740, Il17rc, Phyhipl, Sdcbp, Qtman, Cnpy4, Brinp2, Ccdc107, Jakmip1, Ehhadh, Srebf2, Rwdd2a, Hypk, Cox16, Pcca,
Zbtb40, Orai3, Gfap, Zfp395, Pgam5, Ggta1, Ubiad1, Fam124a, Sf3b4, Msl1, Bin3, Kctd11, Snrpb, Golga4, Rnf182, Nsun4, Cmtm5, Calm1, Pfkp, Mesp2, Trim13, Lpcat4, Rev3l, Atg4a, Tmbim6,
Cct6b, Etf1, Mthfsd, Marchf6, Jade3, Lhfpl4, Rapgef3, C730034F03Rik, Cdc42bpb, Glrb, Rnf6, Limch1, Ifngr1, Crem, Vps4a, Rdh5, Prr3, Npas1, Cfap144, Cox6c, Thumpd1, Prdm9, Mrpl35, Tm2d2, Wdr19,
Mansc1, Tspoap1, Glt1d1, Dgat1, Smim43, Cyp4f16, Tax1bp1, Cdca7, Tapbp, Eef2kmt, Kbtbd7, Man2a2, Smad6, Prpf38b, Polr3f, Zmynd19, Caprin1, Fhod3, Hmgcs1, Chst14, Agbl3, Mael, Pbld2, Cers5, Drc11,
Kcnj6, Etv4, Ncam2, Cfap20, Npy1r, Zfand5, Dhfr, Rars2, Gm6899, Med28, Sec63, Tle3, Tcl1, Ywhaz, Btbd7, Hsdl2, Kcng3, Ier3, Chrnb2, Mgst2, Cdc34, Dcst1, Unc5c, Flywch2, Hnrnpl,
Fbxo27, Slc35g2, Aff1, Ahcy, Rab21, Ncapg2, Itga2b, Mcph1, Map7d2, 1700020L13Rik, Camta2, Prodh2, Pagr1a, Stx5a, Mmgt1, Acot9, Mtr, Zfp414, Kcnc4, Tstd2, Rbak, Plcb2, Rnf145, Ptpn12, Prdm13,
Fhit, Opn3, Fam90a1b, Trnp1, Gtf3c2, Myo1g, Plekhg4, Rad54l2, Pdxp, Il34, Usp19, Rcan1, Ddhd1, Pygb, Fam117a, Spc24, Avpi1, Cluh, Lrrc14, Wdr43, Idh3a, Slc35d2, Smim33, Spata1, Eif1ad,
Xpa, Gm3468, Ficd, Cep97, Dnm1, Irgm2, Zfp574, Xlr3c, Mark3, Ttc23, Cenpk, Hepacam2, AW146154, Hcrtr2, Ddah2, Itgb1bp1, Prmt7, Amd1, Kcnj3, Amigo2, Ttc16, Thap7, Blvrb, Zfp37, Abi3,
Brd9, Tomm5, Tut4, Gcsh, Copg2, Slx4, Galntl6, Kxd1, Golt1b, Hax1, Elp1, Zfp12, Thumpd3, Btrc, Prdm4, Htr1a, Hand2, Bag1, Aqp6, Gm10549, Gm3164, Uxs1, Clcn6, Bid, Sdk1,
Trp53inp2, Dgcr8, B3galnt2, Hes1, St3gal2, Mtmr4, Efnb2, P4hb, Slc39a13, Ccdc85c, Adam9, Cntnap1, Sqle, Pdrg1, Mrps10, Vhl, Akt1s1, Zcchc14, Hmgcll1, Cenpa, Zfp286, F11r, Smurf2, Irs1, Lrfn2,
C1qtnf2, Cdo1, Sh3glb1, Rasef, Npm2, Rangap1, Dpy30, Angel2, Slc35h1, Trmt10a, Dcdc2a, Nup42, Stpg3, Ctxn2, Hddc2, Zmat2, Kifc5b, Pfdn6, Ets1, Chd4, Vps33a, Myg1, Sh3yl1, Ptpn7, Rapgef6,
Smg7, Oaz1, Zfp787, Dhdh, Exoc3l4, Topbp1, Alas1, Flnb, Zfp267, Taf8, Fkbp10, Gpr35, Slc71a2, Nalf1, Itsn2, Nod2, Paqr3, Slc41a2, Myo1e, Dolk, Tedc2, Myl9, Sesn1, Rilp, Retreg3,
Lekr1, Mapkap1, Lars2, Apol6, Kdm6a, Rorc, Dzip3, Cnp, Mdh1b, Setx, Lpar5, Slc7a15, Cops3, Clec4d, Memo1, Snx20, 4930544D05Rik, Twnk, Pim2, Entpd7, Stum, Syna, 4930518I15Rik, Stub1, Zfp839,
Lingo2, Ints1, Smarca4, Paxip1, Csnk1e, Rab28, Fam53a, Aftph, Gmnn, Trim26, Adgb, Majin, Irf2bp1, Igf2, Trp53bp1, Mxra8, Tax1bp3, Prkar1a, Nol9, Rcc2, Cog5, Ripk4, Txn1, Abr, Pbx4,
Dbf4, Disc1, Best1, E130116L18Rik, Met, Mmp17, Fut10, Zfp653, Rab7, Fbxw4, Cmtr2, Stxbp2, Ndufs7, Srsf7, Nppb, Spag5, Scube3, Ubc, Actg2, Sumf1, Tex19.1, Esrp1, Pdcd2l, Nhlrc2, Dqx1,
Tm9sf5, Rap1gds1, Tnfrsf4, Llph, Hoxc5, Slc27a6, Ltbp2, Adarb1, Zfp644, Gak, Galnt4, Cxcr3, Txndc15, Mon1a, Ube2t, Ppp2r1b, Ferry3, Dus3l, Dot1l, Tnni3, Pdcd11, Slc6a21, Ndufa1, Golph3, Tent5c,
Tbccd1, Bcar3, Lsm11, Axl, Cct7, Ogfod2, Heyl, Mcat, Tbc1d10b, Hoxb6, Pmpcb, Ncbp1, Dglucy, Dapk2, Vps51, Snrpc, Ost4, Ttll11, Cstb, Ncoa7, Fbxo30, Cdc25b, Ddx20, Nkpd1, Nsd3,
Hs3st1, Slf2, Rom1, Odf2, Mul1, Dbndd2, Stkld1, Pgc, Tssc4, Pla2g1b, Sdad1, Lmbr1, Spred2, Mnd1, Pygo2, 1700064H15Rik, Bbx, Spdye4b, Gabpb2, Tead2, Senp6, Spryd3, Map4k2, Zkscan4, Tspan17,
Ciao1, Emc9, Slc25a45, Osbpl9, Nktr, Fam185a, Fmr1, Mecp2, Golm2, Pam16, Slc1a5, Nudt9, Vps13b, Xab2, Wdfy1, Psmc6, Atf6, Serpina3i, Med27, Brms1l, Atp5mj, Ca9, Slc25a15, Atrip, Cyth3,
Cd37, Mad2l2, Itga6, Tut7, Marchf7, Greb1, Slc5a3, Ftl1, Cep20, Pik3ip1, Fibp, Marchf9, Apobec1, Zfp738, Spata6, Zbtb17, Slc25a31, Ankrd35, Magi1, Pcdhga11, Ppm1e, Cox7b2, Macroh2a1, 4933406P04Rik, Ddx46,
Rraga, Ctnnb1, Tigd2, Brca1, Rnaseh1, Hmcn2, Psmb4, Plch1, Klhl13, Kat14, Slc30a7, Hectd1, Rpl36a, Rab9, Uba52, Snx24, Cfap300, Mzb1, Nvl, Castor1, Cmas, Stard3nl, Mtmr9, Gm11733, Pcdhb22,
Ints14, Tnfrsf13c, Stat6, Rasgrf2, Fxyd4, Zzz3, Nsg1, Zfp110, Gtpbp3, Nat10, Heatr5a, Tbl1x, Tcea3, Zfp830, Ccdc126, Unk, Pipox, Dhx9, R3hdm2, Samd15, Arhgap19, Gm14418, Wdr53, Wasf1, Atp6v1g2,
Mnmip1, Lyrm7, Nedd4l, Nedd4, Bap1, Mixl1, Mettl13, Mrpl41, Furin, Bcl2l12, H2ac8, Gm29394, Coq8b, Idh3g, Lcmt1, Mms19, Nfyb, Kdm3a, Bicd1, Laptm4a, Cdk5r2, Arhgef19, Dalrd3, Pmpca, Sco2,
Traf3, Gab1, Stau1, Gmpr, Samd14, Ndor1, Nat14, Pir, Smox, Pcdhb6, Rnf146, Ptpn1, Tab3, Angptl4, Thap11, Dpf3, Kdm4c, Nap1l3, Baiap2l1, Rgp1, Mrpl14, Oma1, Zfp768, Retreg2, Cdk12,
Ndrg1, Csnk1a1, Defb30, Slc33a2, Amdhd2, Mast2, Kif20b, Magea10, Acyp1, Tcte2, Gramd2b, Slc38a12, Ttc32, Banf1, Nsfl1c, Gusb, Slc12a5, Dop1a, Dnah10, Bzw2, Zc3h6, Ostc, Hexd, Cant1, Chmp1b2,
Ror1, Nyap1, Sema4a, Stk40, Clip3, Nipsnap3a, Kif11, Eif4h, Gpr137, Nkiras1, Ift70b, Gm29427, Slc38a11, Prdx3, Ube2m, Zfp3, Apbb3, E030030I06Rik, Ccnj, Kbtbd11, Magoh, Pop7, Scn3b, Dhrs11, Eftud2,
B3gnt2, Esrrb, Terb2, Rcor3, Zfp467, Tex26, Sub1, Zfp442, Scpep1, Pex11b, Mpv17l2, Lrrfip1, Eno4, Nmt1, Sec16a, Spire2, Bckdk, Klf11, Tmem14a, Fkbp1b, Gtf2ird1, Cdpf1, Kcnmb2, Zfp971, Cit,
Atp5mc3, Snai2, Lypd8l, Nt5c2, Zkscan14, Zfp729b, Ythdf2, Rhbdl1, Fgd1, Plbd2, Cpsf2, Gps2, Nr1h2, Ctps2, Zcchc10, Cdk6, Zbed3, Prob1, Neu2, Mgat2, Krtap1-3, Mmp28, Nt5c, Hspa12b, Sir2l1,
Fam227b, Ncoa4, Sp9, Rad51, Pisd, Nrp2, Zfp74, Rac1, Fam234a, Slc38a6, Chst5, Psmd11, Slc7a3, Gbx2, Pdlim1, Tchp, Tbx5, Prima1, Gpc1, Mbtd1, Gatad2a, Zmpste24, AI987944, Lap3, Tob1,
Eps15, Slamf7, Acaca, Cd59a, Auh, Aven, Snx6, Mrgpre, Erlin2, Tgfbr3l, Anks1, Atp6v1b2, Serf2, Cab39l, Wdr91, Pla2g10, Dnph1, Zfp1, Eif3b, Als2cl, Herc6, Spata6l, Zfp953, Tmem101, Rab14,
Blcap, Derpc, Vars2, Sardh, Vipr2, Grcc10, Nrarp, Nme4, Gnl1, Aldoc, Cyp1a1, Nelfb, Cplane2, Myadml2, Slc2a4, Prkaca, Snrpd2, Hpcal1, Ikbkg, Asap1, Cenps, B3gat3, Rufy4, Tnpo3, Abtb1,
Scrt1, Zc3h18, Ncam1, Cfl1, Elovl4, Fntb, Htra1, Whrn, Itgbl1, Bmp4, Cks1b, Nup85, Cyp7b1, Fbxo36, Coro1a, Slc35e1, Pwp2, Ccdc92b, Runx1t1, Zbtb32, Nbeal1, Ttc9b, Itgb2, Riok1, Eif2ak4,
Exosc10, Pggt1b, Patj, Yars2, Tert, Dtymk, Armcx4, Camkk1, Rpl3, Sf3b3, Lta4h, Med26, Dcakd, Cdk4, Ppp1r16b, Nol8, Ctif, Cenpn, R3hcc1, Lamtor3, Fscn1, Zcwpw1, Fyttd1, Ogfod3, Arhgef3,
Lman1, Vcl, Siah1a, Nek1, Wfs1, Gbp8, Ndufc1, Dleu7, Cpne7, Zfp994, Luc7l, Pigo, Ints8, Mcrip1, Impdh1, Orc2, Plgrkt, Bet1, Sec14l2, Aldoa, Cbx1, Mt-Cyb, Clasp1, Rtn4ip1, Cltb,
Zbtb24, Wdtc1, Snx33, Nme2, Cdc14a, Anapc13, Rcor1, Spdya, 1700010I14Rik, Mppe1, Tcaf2, Pcolce2, Pcdhb1, Arid4a, Spcs3, Acsl1, Abhd5, Malt1, Tubgcp6, Emp1, Bmpr1a, Rad9b, Gpn3, Rhbdl3, Eif1b,
Pdcl, Elob, Ubtd2, Septin11, Corin, Capn6, Ccdc102a, Ifit2, Mpzl1, Atpsckmt, Gdpd2, Eif5, Tnfaip3, Ncoa2, Samhd1, Slc39a11, Dxo, Plcb3, Sh3gl3, Dpy19l3, Katnb1, Ankib1, Cpeb1, Polr3a, Lrrc2,
Ifnlr1, Ticam1, Arc, Arid5a, Smurf1, Ptdss2, Zfp941, Eipr1, Cacng4, Sap30l, Mrpl36, Tex10, Ddt, Gm20604, Irf8, Ndufs2, Zfp189, Grpel2, Nelfe, H6pd, Tmc5, Ssrp1, Klhl10, Gm28041, Chrdl2,
Tyms, Slc66a3, Aph1c, Cd34, H1f3, Eme2, Ncapg, Herc2, Polr3b, Pithd1, Zranb1, Ssc4d, Ptger3, Mroh5, Paip2b, Myl12a, Wdr12, Znrf3, Atat1, Zc3h10, Mad2l1, Pigx, Bcl2l1, Lat, Dcaf8,
Pcdhb10, Sdf4, Scnn1g, Kcne2, Srr, Ap3d1, Cspg5, Ptrh2, Pacs2, Zcchc13, Gnai1, Ap1s2, Ndufb9, Nudt19, Cdk15, Reep2, Fubp1, Cyhr1, Smim12, Lrp12, Cops4, Rps6ka6, Jade2, Med31, B4galt3,
Ube3d, Slc24a5, Csnk2a1, Tbc1d16, Mrpl46, Srrt, Skil, Kif3b, Impact, Mapre3, Abcb1b, Tpp1, Srsf11, Ndufa13, Diaph3, Antxr1, Zcchc9, Cyb5r4, Gdpgp1, Vav3, Nfrkb, Fos, Ivd, Tmem140, C1ql2,
Adcy4, Ltv1, Rps21, Trp53bp2, Pllp, Mpped2, Hunk, Lrp4, Rab3a, Anpep, Dennd5b, Cpz, Smim30, Zfp46, Mxi1, Nr3c1, Nxph3, Abhd17a, Tlnrd1, Tdp1, Fam135a, Ddost, Tnnc2, Rbm18, Mapk15,
Cherp, Pcdha6, Rplp1, Tmem74, Prcp, Bard1, Tmem38a, Sohlh2, Fam114a2, Ube2o, Meiob, Cntd1, Ilkap, Nfasc, Dhodh, Chst10, A330017A19Rik, Sel1l3, Parg, Dnai1, Kiss1, Ndufs1, Nmnat1, Lipo3, Pabpc4,
Rbpms2, Arfip1, Mkks, Srsf1, Mfap1b, Zfp62, Sfrp2, Marcksl1, Hmg20b, Rbm46, Tbc1d23, Ankzf1, Gpx7, Borcs7, Rab5if, Spata20, Spns1, Pus1, Btbd10, Pdpr, Ccno, Nectin3, Palb2, Snx16, Zfp54,
Mtco1, Mrps6, Zfp451, Rhob, Dlgap4, Api5, Rabl6, Yme1l1, Thap12, Eif3e, Fbxl2
